GO term: intermediate filament cytoskeleton organization
Species: Mus musculus
Database: Gene Ontology annotations
Description: A process that is carried out at the cellular level which results in the assembly, arrangement of constituent parts, or disassembly of cytoskeletal structures comprising intermediate filaments and their associated proteins.
Identifier: GO:0045104
Synonyms: intermediate filament cytoskeleton organisation
Parent terms: is a cytoskeleton organization; is a intermediate filament-based process
Child terms with annotated genes: intermediate filament polymerization or depolymerization (3); intermediate filament organization (78); neurofilament cytoskeleton organization (11); postsynaptic intermediate filament cytoskeleton organization (3)
Aspect: biological process
Evidence codes: IBA biological aspect of ancestor; IDA direct assay; IEA electronic annotation; IMP mutant phenotype; ISO sequence orthology; ISS sequence or structural similarity

Genes annotated directly (20):
- Atxn3 (ataxin 3): acts upstream of or within, ISO | involved in, ISS
- Bfsp2 (beaded filament structural protein 2, phakinin): acts upstream of or within, IMP (occurs in lens fiber) PMID:15037121
- Csnk1a1 (casein kinase 1, alpha 1): involved in, ISS; ISO
- Dsp (desmoplakin): acts upstream of or within, IMP (occurs in mouse) PMID:9864371 | involved in, IEA; IBA
- Dst (dystonin): involved in, IEA; ISS; IBA
- Eppk1 (epiplakin 1): involved in, IEA
- Evpl (envoplakin): involved in, IEA; IBA
- Ina (internexin neuronal intermediate filament protein, alpha): acts upstream of or within, IMP PMID:14561875
- Krt16 (keratin 16): acts upstream of or within, IDA PMID:12445204
- Krt18 (keratin 18): involved in, IBA; IEA; ISO
- Macf1 (microtubule-actin crosslinking factor 1): involved in, IEA; IBA
- Nefh (neurofilament, heavy polypeptide): acts upstream of or within, IMP PMID:14561875
- Nefm (neurofilament, medium polypeptide): acts upstream of or within, IMP PMID:14561875
- Plec (plectin): involved in, IMP (part of peripheral nervous system myelin maintenance) PMID:23836526; IEA; IBA
- Ppl (periplakin): involved in, IEA; IBA
- Prph (peripherin): acts upstream of or within, IDA PMID:12642616 | involved in, ISO
- Raf1 (Raf1 proto-oncogene, serine/threonine kinase): acts upstream of or within, IMP (occurs in fibroblast) PMID:16365167
- Sack1h (scaffolding CK1 anchoring protein H): involved in, ISS; IBA; IEA; ISO
- Synm (synemin, intermediate filament protein): involved in, IEA
- Tor1a (torsin family 1, member A (torsin A)): involved in, ISS; IEA; ISO

Further genes annotated to more specific terms (75):
- Krt36 (keratin 36)
- Krt19 (keratin 19)
- Krt33b (keratin 33B)
- Bfsp1 (beaded filament structural protein 1, in lens-CP94)
- Krt12 (keratin 12)
- Krt1 (keratin 1)
- Krt31 (keratin 31)
- Krt72 (keratin 72)
- Krt34 (keratin 34)
- Krt13 (keratin 13)
- Krt80 (keratin 80)
- Krt20 (keratin 20)
- Krt33a (keratin 33A)
- Flg (filaggrin)
- Krt4 (keratin 4)
- Krt14 (keratin 14)
- Krt84 (keratin 84)
- Krt85 (keratin 85)
- Krt9 (keratin 9)
- Krt24 (keratin 24)
- Krt10 (keratin 10)
- Pkp2 (plakophilin 2)
- Krt28 (keratin 28)
- Gm5478 (predicted pseudogene 5478)
- Krt26 (keratin 26)
- Krt40 (keratin 40)
- Krt32 (keratin 32)
- Dreh (down-regulated in hepatocellular carcinoma)
- Des (desmin)
- Dnajb6 (DnaJ heat shock protein family (Hsp40) member B6)
- Klhl24 (kelch-like 24)
- Mtm1 (X-linked myotubular myopathy gene 1)
- Krt82 (keratin 82)
- Cln8 (CLN8 transmembrane ER and ERGIC protein)
- Krt86 (keratin 86)
- Krt75 (keratin 75)
- Krt83 (keratin 83)
- Krt2 (keratin 2)
- Vim (vimentin)
- Bbln (bublin coiled coil protein)
- Krt7 (keratin 7)
- Krt6a (keratin 6A)
- Gfap (glial fibrillary acidic protein)
- Krt5 (keratin 5)
- Krt42 (keratin 42)
- Krt87 (keratin 87)
- Krt35 (keratin 35)
- Krt15 (keratin 15)
- Krt77 (keratin 77)
- Pkp1 (plakophilin 1)
- Krt81 (keratin 81)
- Nefl (neurofilament, light polypeptide)
- Krt78 (keratin 78)
- Sod1 (superoxide dismutase 1, soluble)
- Krt39 (keratin 39)
- Tchh (trichohyalin)
- Atp8a2 (ATPase, aminophospholipid transporter-like, class I, type 8A, member 2)
- Krt90 (keratin 90)
- Arhgef28 (Rho guanine nucleotide exchange factor 28)
- Vps54 (VPS54 GARP complex subunit)
- Krt27 (keratin 27)
- Krt73 (keratin 73)
- Ndel1 (nudE neurodevelopment protein 1 like 1)
- Krt8 (keratin 8)
- Krt25 (keratin 25)
- Krt23 (keratin 23)
- Agfg2 (ArfGAP with FG repeats 2)
- Shh (sonic hedgehog signaling molecule)
- Krt17 (keratin 17)
- Krt79 (keratin 79)
- Krt76 (keratin 76)
- Agfg1 (ArfGAP with FG repeats 1)
- Krt71 (keratin 71)
- Krt6b (keratin 6B)
- Atf2 (activating transcription factor 2)
